# Kc-h (healthy), Liver

Organism: Mus musculus
Source: singleCellBase
Tissue: Liver

Markers, PMID 32362324 (20):
Hmox1, Tnfaip2, Marco, Ptprj, Fcna, Cxcl13, Adgre4, Sdc3, Cd44, Vcam1, BC005537, C6, C4b, Mrc1, Atp1b3, Itgal, Cd163, Paqr9, Timd4, Slc40a1

Papers: Niche-Specific Reprogramming of Epigenetic Landscapes Drives Myeloid Cell Diversity in Nonalcoholic Steatohepatitis
